Relations of Homo sapiens FAM186B in curated interaction databases, through Pathway Commons

FAM186B interacts with EMC8 (IntAct/BioGRID) [PMID 22119785]; H1-2 (IntAct/BioGRID) [PMID 30021884]; NEK4 (IntAct/BioGRID) [PMID 25798074]; PRKN (BioGRID) [PMID 35256949]; RNF123 (BioGRID) [PMID 29676528]; VIRMA (BioGRID) [PMID 29507755].